CHUK (component of inhibitor of nuclear factor kappa B kinase complex)
Homo sapiens, KEA3, ARCHS4.coexp library

Content: genes co-expressed with the kinase across public RNA-seq samples

Co-expressed genes (300):
ABCB10, ABCD3, ABCE1, ACLY, ACSL4, ACTR2, ACTR3, ADAR, ADIPOR2, AFG3L2, AGFG1, AGPS, AHCTF1, ALKBH8, ALYREF, ANAPC1, ANLN, ARCN1, ARFGEF2, ARHGAP11A, ARL5A, ARL5B, ASCC3, ATAD2, ATP11B,
ATP13A3, AZIN1, B4GALT5, BAZ1B, BIRC6, BLTP2, BPNT2, BTBD1, BZW1, CAB39, CANX, CAPRIN1, CBX3, CCDC47, CCNA2, CCT3, CCT4, CCT5, CCT6A, CCT7, CCT8, CD2AP, CD46, CDC25A, CDC27,
CDC6, CEP120, CEP55, CKAP5, CLTC, CNOT1, CPD, CPOX, CPSF2, CSE1L, CTPS1, DARS2, DDB1, DDX21, DDX23, DDX3X, DEK, DEPDC1, DESI2, DHX15, DHX37, DHX9, DIAPH1, DICER1, DLAT,
DMXL1, DNAJA3, DNAJC13, DPY19L1, ECPAS, ECT2, EDEM3, EFR3A, EIF3A, EIF3B, EIF4A1, EIF4B, EIF4G1, EIF4G2, EPRS1, ERBIN, ESYT2, ETF1, EXO1, EXOC8, FAM120A, FAM199X, FAM8A4P, FAM91A1, FANCI,
FAR1, FBXL3, FEM1B, G3BP1, GCH1, GCN1, GFM1, GLS, GNA13, GNL3, GPD2, GSPT1, GSR, GTF3C4, HASPIN, HEATR1, HECTD1, HNRNPAB, HNRNPF, HNRNPK, HNRNPL, HNRNPU, HS2ST1, HSPA8, HSPA9,
HSPD1, HUWE1, IARS1, IARS2, ICE1, ICMT, IDE, IGF2R, INCENP, IPO5, IPO7, IQGAP1, ISY1-RAB43, ITGB1, ITPRID2, KIF11, KIF5B, KITLG, KLHL15, KPNB1, KTN1, LARP4, LBR, LMAN1, LMNB1,
LMNB2, LRPPRC, LRRC59, MBD2, MCL1, MCM4, MCMBP, MDN1, MED13, MED13L, MTA2, MTFR1, MTHFD2, MTOR, MTPN, NAA50, NARS1, NBN, NCAPD2, NCAPD3, NCAPG, NCAPG2, NDC1, NEMP1, NIPA2,
NOC3L, NOLC1, NOP14, NOP9, NPM1, NR3C1, NRAS, NSUN2, NUFIP2, NUP153, NUP155, NUP188, NUP205, NUP50, NUP58, NUS1, OPA1, OSBPL8, OSGIN2, OXSR1, PANK3, PCNA, PDCD11, PDS5A, PES1,
PI4K2B, PICALM, PIP5K1A, PPP1CC, PPP1R15B, PPP1R8, PPP4R2, PPTC7, PRC1, PRKDC, PTBP3, PTPN11, RAB35, RACGAP1, RAD21, RAD23B, RANBP2, RB1, RBBP8, RBM12, RCC1, RFC3, RLIM, RNF169, RPL4,
RPRD1A, RRM2, RRP1B, SELENOI, SERBP1, SFPQ, SGMS2, SLC30A1, SLC71A2, SLC7A1, SLK, SMC1A, SMC2, SMC4, SMCR8, SMG5, SOCS4, SP1, SPCS3, SRSF1, SRXN1, SSRP1, STAG1, STIP1, STRN,
STT3B, SUPT16H, SUZ12, SYNCRIP, TAF5L, TARS1, TASOR2, TCF20, TCP1, TFAM, TFDP1, TFRC, TM9SF3, TMED5, TMED7, TMPO, TNPO1, TOMM70, TOPBP1, TPX2, TRAF3, TRIP12, TWF1, TXNRD1, U2AF2,
UBA2, UBE3C, UBQLN1, UGGT1, UHMK1, URB2, USP1, USP12, USP24, USP7, UTP20, WAPL, WDR26, WDR3, WDR82, XPO1, XPOT, XRCC5, YBX1, ZDHHC20, ZDHHC5, ZFP91, ZMPSTE24, ZNF367, ZNF664
